Phenotype: Neonatal breathing dysregulation
Species: Homo sapiens
Database: Human Phenotype Ontology gene annotations
Identifier: HP:0002790
Synonyms: Impaired breathing in newborn
Parent terms: is a Breathing dysregulation

Genes with this phenotype in their diseases (5):
- AHI1 (Abelson helper integration site 1): Joubert syndrome 3 (OMIM:608629)
- TMEM216 (transmembrane protein 216): Joubert syndrome 2 (OMIM:608091)
- RPGRIP1L (RPGRIP1 like): Joubert syndrome 7 (OMIM:611560)
- CEP290 (centrosomal protein 290): Joubert syndrome 5 (OMIM:610188)
- INPP5E (inositol polyphosphate-5-phosphatase E): Joubert syndrome 1 (OMIM:213300)
